response to proline
Rattus norvegicus, Gene Ontology annotations

Any process that results in a change in state or activity of a cell or an organism (in terms of movement, secretion, enzyme production, gene expression, etc.) as a result of a proline stimulus.

Identifier: GO:0010238
Parent terms: is a response to amino acid; is a response to nitrogen compound; is a response to oxygen-containing compound
Aspect: biological process
Evidence codes: IEP expression pattern

Genes annotated directly (1):
- Entpd1 (ectonucleoside triphosphate diphosphohydrolase 1): involved in, IEP PMID:17407768
